crossed tecto-bulbar tract
Danio rerio, Alliance of Genome Resources curated wild-type expression

Identifier: ZFA:0000335
Synonyms: tractus tectobulbaris cruciatus
Parent terms: is a tecto-bulbar tract
Aspect: zebrafish anatomy

Genes expressed here (3):
- ghsra (growth hormone secretagogue receptor a): (Adult, RNA in situ) PMID:20138234
- mpz (myelin protein zero): (Adult, immunohistochemistry) PMID:21452240; (Larval:Days 21-29, immunohistochemistry) PMID:21452240
- ghsrb (growth hormone secretagogue receptor b): (Adult, RNA in situ) PMID:20138234
